bronchus cancer
Homo sapiens, Harmonizome dataset DISEASES Text-mining Gene-Disease Association Evidence Scores

A respiratory system cancer that is located_in the bronchus. (Human Disease Ontology, DOID_1325)

Set type: disease
Association: gene-disease associations from automated text-mining of biomedical literature
Measurement: association by text-mining

Genes (86):
KLK15, CEBPG, AVP, MYSM1, ENO2, POMC, SMUG1, LEFTY1, CALCA, PTN, TTC39A, STK24, GKN1, TP53, HAUS3, PLAGL2, KCNG1, HPD, KRT19, ADA, WDHD1, MGST1, CYP1A1, TCEA1, ADM2,
CD79A, RICTOR, ACTB, ABCD2, ACTG1, SAA1, STK26, AQP7, AURKAIP1, RNASEH2A, ERCC5, GRP, RAET1E, IL2, ALB, GRAP2, HSPE1, B2M, NDUFS4, PGRMC1, PNP, C19orf48P, FTL, FTH1, FAXDC2,
ACOT13, IGLL5, PCNA, ALPG, ALPP, ALPL, CYP2D7, MYCL, GSTM3, CYP2D6, CYP2B6, MIB1, ABCA3, CXCL14, OR10R2, IKZF3, AQP5, CD2, NT5E, MDM2, GP2, APBB1, BANF1, KRT7, LCK,
EFNB2, AQP3, A1BG, HLA-A, FKBP4, SAA2, APRT, CYP2A6, MN1, IL10, SPTB
